Organism: Homo sapiens
Source: Harmonizome dataset Pathway Commons Protein-Protein Interactions
Set type: interacting protein
Association: protein-protein associations from low-throughput or high-throughput protein-protein interaction data
Measurement: association by data aggregation

Genes (18):
ATXN1L, CDK2, TERF1, UBC, SORD, TNFAIP8, TINF2, RCC2, NHLRC2, NDRG1, PDIA3, GAPDH, SUMO2, GDI1, SUMO1, POT1, ALDH9A1, ATXN1

Gene list: ACOT7
acyl-CoA thioesterase 7. This gene encodes a member of the acyl coenzyme family. The encoded protein hydrolyzes the CoA thioester of palmitoyl-CoA and other long-chain fatty acids. Decreased expression of this gene may be associated with mesial temporal lobe epilepsy. Alternatively spliced transcript variants encoding distinct isoforms with different subcellular locations have been characterized. [provided by RefSeq, Jul 2008] (NCBI Entrez Gene Database, 11332)
Link: http://www.ncbi.nlm.nih.gov/gene/11332
